SLC22A16 (Homo sapiens): relations recorded in curated interaction databases

SLC22A16 interacts with ACSM1 (IntAct/BioGRID) [PMID 28514442, 33961781]; ADIPOR1 (IntAct/BioGRID) [PMID 28514442]; AGPAT2 (IntAct/BioGRID) [PMID 28514442]; APBA3 (IntAct/BioGRID) [PMID 28514442, 33961781]; ATL3 (IntAct/BioGRID) [PMID 28514442, 33961781]; ATP2B2 (IntAct/BioGRID) [PMID 28514442, 33961781]; CHCHD6 (IntAct/BioGRID) [PMID 28514442, 33961781]; FLVCR1 (IntAct/BioGRID) [PMID 28514442, 33961781]; FNDC3A (IntAct/BioGRID) [PMID 28514442]; GBP5 (IntAct/BioGRID) [PMID 28514442, 33961781]; GJC1 (IntAct/BioGRID) [PMID 28514442, 33961781]; LPCAT3 (IntAct/BioGRID) [PMID 28514442, 33961781]; LYN (BioGRID) [PMID 23503679]; MFSD8 (IntAct/BioGRID) [PMID 28514442, 33961781]; MTX3 (IntAct/BioGRID) [PMID 28514442, 33961781]; NOCT (IntAct/BioGRID) [PMID 28514442]; NR3C1 (BioGRID) [PMID 31182584]; ORAI1 (BioGRID) [PMID 33961781]; PXMP2 (IntAct/BioGRID) [PMID 28514442, 33961781]; RAB21 (IntAct/BioGRID) [PMID 28514442, 33961781]; RNF123 (BioGRID) [PMID 29676528]; SERINC1 (IntAct/BioGRID) [PMID 28514442, 33961781]; SGPP1 (BioGRID) [PMID 33961781]; SLC25A30 (IntAct/BioGRID) [PMID 28514442, 33961781]; SLC25A46 (IntAct/BioGRID) [PMID 28514442, 33961781].
SLC22A16 interacts with SLC26A2 (IntAct/BioGRID) [PMID 28514442, 33961781]; SLC29A1 (IntAct/BioGRID) [PMID 28514442, 33961781]; SPPL3 (IntAct/BioGRID) [PMID 28514442, 33961781]; SYNGR2 (IntAct/BioGRID) [PMID 28514442]; TLCD4 (IntAct/BioGRID) [PMID 28514442, 33961781]; TMEM104 (IntAct/BioGRID) [PMID 28514442]; TMEM115 (BioGRID) [PMID 33961781]; TMEM164 (IntAct/BioGRID) [PMID 28514442]; TSPAN15 (IntAct/BioGRID) [PMID 28514442].